Organism: Mus musculus
Source: Mouse Genome Informatics, Mammalian Phenotype annotations of single-gene genotypes

Genes whose perturbation gives this phenotype (2):
- Hoxa10 (homeobox A10): Hoxa10<tm1Rilm>/Hoxa10<tm1Rilm> PMID:9915571
- Nkx3-1 (NK3 homeobox 1): Nkx3-1<tm1Hha>/Nkx3-1<tm1Hha> PMID:10906459; Nkx3-1<tm1Siz>/Nkx3-1<tm1Siz> PMID:11002344

Phenotype: decreased ductal branching in the coagulating gland
fewer branches and distal tips of the vesicles of the coagulating gland
Identifier: MP:0000665
Synonyms: decreased ductal branching, coagulating gland; reduced ductal branching in the coagulating gland
Parent terms: is a abnormal prostate gland branching morphogenesis
